# Congenital adrenal hyperplasia due to 11-beta-hydroxylase deficiency ORPHA:90795

Organism: Homo sapiens
Source: Enrichr library Orphanet Augmented 2021
Set type: genes associated with a disease
Resource: http://www.orphadata.org/

Genes (101):
- AC079355
- AC092580
- ADAM6 (ADAM metallopeptidase domain 6 (pseudogene))
- ANKRD44 (ankyrin repeat domain 44)
- ANTXRLP1 (ANTXR like pseudogene 1)
- ARHGAP15 (Rho GTPase activating protein 15)
- ARRDC5 (arrestin domain containing 5)
- BPIFA3 (BPI fold containing family A member 3)
- CCER1 (coiled-coil glutamate rich protein 1)
- CCL5 (C-C motif chemokine ligand 5)
- CCR4 (C-C motif chemokine receptor 4)
- CD2 (CD2 molecule)
- CD226 (CD226 molecule)
- CD247 (CD247 molecule)
- CD3G (CD3 gamma subunit of T-cell receptor complex)
- CD6 (CD6 molecule)
- CD96 (CD96 molecule)
- CYP11B1 (cytochrome P450 family 11 subfamily B member 1)
- CYP11B2 (cytochrome P450 family 11 subfamily B member 2)
- DNAJB8 (DnaJ heat shock protein family (Hsp40) member B8)
- DTHD1 (death domain containing 1)
- DUX4L18 (double homeobox 4 like 18 (pseudogene))
- DUX4L19 (double homeobox 4 like 19 (pseudogene))
- E2F3P1 (E2F transcription factor 3 pseudogene 1)
- FASLG (Fas ligand)
- FCRL3 (Fc receptor like 3)
- FCRL6 (Fc receptor like 6)
- FLACC1 (flagellum associated containing coiled-coil domains 1)
- GBP5 (guanylate binding protein 5)
- GML (glycosylphosphatidylinositol anchored molecule like)
- GNLY (granulysin)
- GOLGA6L6 (golgin A6 family like 6 (gene/pseudogene))
- GRAP2 (GRB2 related adaptor protein 2)
- GVINP1 (GTPase, very large interferon inducible pseudogene 1)
- GZMA (granzyme A)
- GZMB (granzyme B)
- GZMH (granzyme H)
- HEATR9 (HEAT repeat containing 9)
- HELB (DNA helicase B)
- ICOS (inducible T cell costimulator)
- IL5RA (interleukin 5 receptor subunit alpha)
- ITK (IL2 inducible T cell kinase)
- KIF2B (kinesin family member 2B)
- KIR3DL2 (killer cell immunoglobulin like receptor, three Ig domains and long cytoplasmic tail 2)
- KLRD1 (killer cell lectin like receptor D1)
- KLRK1 (killer cell lectin like receptor K1)
- LY9 (lymphocyte antigen 9)
- LYZL6 (lysozyme like 6)
- NLRC3 (NLR family CARD domain containing 3)
- OR1I1 (olfactory receptor family 1 subfamily I member 1)
- OR4D2 (olfactory receptor family 4 subfamily D member 2)
- OR4M1 (olfactory receptor family 4 subfamily M member 1)
- PARP15 (poly(ADP-ribose) polymerase family member 15)
- PATL2 (PAT1 homolog 2)
- PPIAL4G (peptidylprolyl isomerase A like 4G)
- PRF1 (perforin 1)
- PRR20C (proline rich 20C)
- PRR30 (proline rich 30)
- PTGDR (prostaglandin D2 receptor)
- PTPRC (protein tyrosine phosphatase receptor type C)
- PYHIN1 (pyrin and HIN domain family member 1)
- PZP (PZP alpha-2-macroglobulin like)
- REXO1L2P (REXO1 like 2, pseudogene)
- REXO1L6P (REXO1 like 6, pseudogene)
- SAMD3 (sterile alpha motif domain containing 3)
- SCML4 (Scm polycomb group protein like 4)
- SIRPG (signal regulatory protein gamma)
- SLA2 (Src like adaptor 2)
- SLAMF6 (SLAM family member 6)
- SLFN12L (schlafen family member 12 like)
- SLFN14 (schlafen family member 14)
- SPATA31B1P (SPATA31 subfamily B member 1, pseudogene)
- SPATA31D1 (SPATA31 subfamily D member 1)
- SPATA31D3 (SPATA31 subfamily D member 3)
- SPATA31D4 (SPATA31 subfamily D member 4)
- SPATA31D5P (SPATA31 subfamily D member 5, pseudogene)
- SPATA31E2P (SPATA31 subfamily E member 2, pseudogene)
- SPATA31E3P (SPATA31 subfamily E member 3, pseudogene)
- SUN5 (Sad1 and UNC84 domain containing 5)
- TBX21 (T-box transcription factor 21)
- TESPA1 (thymocyte expressed, positive selection associated 1)
- THEMIS (thymocyte selection associated)
- TIGIT (T cell immunoreceptor with Ig and ITIM domains)
- TNP2 (transition protein 2)
- TOGARAM2 (TOG array regulator of axonemal microtubules 2)
- TRAJ14 (T cell receptor alpha joining 14)
- TRAJ16 (T cell receptor alpha joining 16)
- TRAJ17 (T cell receptor alpha joining 17)
- TRAJ20 (T cell receptor alpha joining 20)
- TRAJ22 (T cell receptor alpha joining 22)
- TRAJ23 (T cell receptor alpha joining 23)
- TRAJ26 (T cell receptor alpha joining 26)
- TRAJ4 (T cell receptor alpha joining 4)
- TRAT1 (T cell receptor associated transmembrane adaptor 1)
- TRGV1 (T cell receptor gamma variable 1 (non-functional))
- TRGV10 (T cell receptor gamma variable 10 (non-functional))
- TRGV2 (T cell receptor gamma variable 2)
- TTC16 (tetratricopeptide repeat domain 16)
- UBASH3A (ubiquitin associated and SH3 domain containing A)
- ZNF683 (zinc finger protein 683)
- ZNF831 (zinc finger protein 831)
